GO term: regulation of chylomicron remodeling
Species: Homo sapiens
Database: Gene Ontology annotations
Description: Any process that modulates the rate, frequency, or extent of chylomicron remodeling. Chylomicron remodeling is the acquisition, loss or modification of a protein or lipid within a chylomicron, including the hydrolysis of triglyceride by lipoprotein lipase and the subsequent loss of free fatty acid.
Identifier: GO:0090318
Synonyms: regulation of chylomicron remodelling
Parent terms: is a regulation of cellular component organization; is a regulation of multicellular organismal process
Regulates: regulates chylomicron remodeling
Child terms with annotated genes: positive regulation of chylomicron remodeling (1)
Aspect: biological process
Evidence codes: IDA direct assay; IEA electronic annotation

Genes annotated directly (2):
- ANGPTL3 (angiopoietin like 3): involved in, IDA PMID:19542565; IEA
- ANGPTL4 (angiopoietin like 4): involved in, IDA PMID:19542565; IEA

Further genes annotated to more specific terms (1):
- GPIHBP1 (glycosylphosphatidylinositol anchored high density lipoprotein binding protein 1)
